Organism: Homo sapiens
Source: Enrichr library Rummagene signatures
Set type: gene sets mined from supplementary tables of open-access papers
Resource: https://rummagene.com/

Labelled down (19):
- MBNL1 (muscleblind like splicing regulator 1)
- DDIT4 (DNA damage inducible transcript 4)
- FADS2 (fatty acid desaturase 2)
- APBB1IP (amyloid beta precursor protein binding family B member 1 interacting protein)
- FMNL2 (formin like 2)
- ASPH (aspartate beta-hydroxylase)
- RFX7 (regulatory factor X7)
- B4GALT5 (beta-1,4-galactosyltransferase 5)
- CPEB2 (cytoplasmic polyadenylation element binding protein 2)
- TMEM87A (transmembrane protein 87A)
- KCNJ2 (potassium inwardly rectifying channel subfamily J member 2)
- CTSC (cathepsin C)
- OSGIN2 (oxidative stress induced growth inhibitor family member 2)
- PNRC1 (proline rich nuclear receptor coactivator 1)
- IDH1 (isocitrate dehydrogenase (NADP(+)) 1)
- GUCY1B1 (guanylate cyclase 1 soluble subunit beta 1)
- PLEKHA5 (pleckstrin homology domain containing A5)
- SLC7A11 (solute carrier family 7 member 11)
- PLAC8 (placenta associated 8)

Gene set: PMC6170713-NIHMS1501646-supplement-Sup Table 2.Xlsx-20 Down-Regulated genes-Genes
Study: PMC6170713
